ZNF18 (Homo sapiens): relations recorded in curated interaction databases

ZNF18 interacts with CCL1 (IntAct) [PMID 33179750]; CCL27 (IntAct) [PMID 33179750]; CCNC (IntAct/BioGRID) [PMID 21516116, 25416956, 31515488]; CLIC6 (IntAct) [PMID 35914814]; CPNE7 (IntAct/BioGRID) [PMID 32296183]; DDX39A (BioGRID) [PMID 32393512]; SCAND1 (IntAct/BioGRID) [PMID 28514442, 33961781]; TTC32 (IntAct/BioGRID) [PMID 25416956, 31515488]; UHRF1 (IntAct/BioGRID) [PMID 28514442, 33961781]; ZFP36L2 (BioGRID) [PMID 29449217]; ZMYM6 (IntAct/BioGRID) [PMID 28514442, 33961781]; ZNF174 (IntAct/BioGRID) [PMID 28514442, 33961781]; ZNF24 (IntAct/BioGRID) [PMID 28514442, 33961781]; ZNF446 (IntAct/BioGRID) [PMID 28514442, 32296183, 33961781]; ZNF483 (IntAct/BioGRID) [PMID 28514442].